SRY (sex determining region Y)
Homo sapiens, ChEA3 tissue library, breast

Content: genes co-expressed with the factor in samples of this tissue

Co-expressed genes (300):
RNASEH2CP1, RP11-256K9.1, ZNF885P, ELOCP17, CYP4A43P, ARSDP1, DPPA2P1, RBMY2GP, DDX3Y, KDM5D, OFD1P7Y, ARSFP1, CYP4A44P, RBMY2JP, CDY4P, SERPINA15P, MTCYBP2, RPS4Y1, USP9YP19, FAM8A4P, UTY, XKRYP3, XKRYP6, GPR143YP, ZNF886P,
USP9Y, CYP4A27P, USP9YP11, HSFY4P, RP11-1236K1.11, ZFY, RP11-795J1.2, ELOCP12, ELOCP6, RBMY2HP, TXLNGY, USP9YP30, RP11-105L10.1, USP9YP14, RP11-213L8.1, TSPY7P, RP11-812E19.12, ELOCP9, CDY18P, RP11-5K16.3, HSFY5P, PRYP6, RBMY2UP, TSPY6P, RP5-1051D14.2,
RP11-19P22.3, ABC12-47043100G14.2, AC005042.1, AC006499.9, AC007742.3, AC008622.1, AC008641.1, AC010518.2, AC011380.1, AC012363.1, AC016734.1, AC018902.1, AC022210.1, AC026449.1, AC055866.1, AC069499.1, AC073130.2, AC098784.1, AC104581.1, AC105009.1, AL135842.1, AL138751.1, AL158839.1, AL356135.1, AP001888.1,
CDY17P, CH17-184J24.2, CH17-184J24.3, CH17-184J24.4, CH17-220P3.1, CH17-220P3.2, CH17-220P3.3, CR759815.1, CR847794.1, GPM6BP1, GPM6BP2, GU182354.3, GU182358.3, HSFY6P, HSFY7P, HSFY8P, IGHD1-1, IGHD1-14, IGHD1-20, IGHD1-26, IGHD1-7, IGHD1OR15-1A, IGHD1OR15-1B, IGHD2-21, IGHD2-8,
IGHD4-11, IGHD4-17, IGHD4-23, IGHD4-4, IGHD4OR15-4A, IGHD4OR15-4B, IGHD5-12, IGHD5-18, IGHD5-24, IGHD5-5, IGHD5OR15-5A, IGHD5OR15-5B, IGHD6-13, IGHD6-19, IGHD6-25, IGHD6-6, IGHD7-27, IGHVII-15-1, IGHVIII-22-2, MICG, NMTRS-TGA3-1, OFD1P13Y, RAB9AP2, RAB9AP5, RP1-66C13.2,
RP11-145M9.2, RP11-157B13.10, RP11-324E6.8, RP11-467N20.8, RP5-1174J21.1, RP6-166C19.18, RP6-166C19.23, ELOCP10, ELOCP11, ELOCP15, ELOCP16, ELOCP26, ELOCP34, ELOCP4, ELOCP5, ELOCP8, TRBD1, TRDD1, TRDD2, TRDD3, TRIM60P10Y, TRIM60P9Y, TSPY16P, USP9YP17, USP9YP23,
USP9YP24, WI2-1043J20.1, ZNF736P12Y, ZNF736P2Y, AC087651.1, RP11-932O9.3, RP11-147B8.3, IGHVIII-5-1, GU182339.6, AC010518.3, RP11-395E19.5, RP11-356K22.1, BPY2DP, AC063956.1, AC063956.2, ZNF736P4Y, RP11-32B5.4, DLGAP5P1, RP11-1437A8.2, USP9YP22, TSPY18P, TSPY19P, USP9YP8, CTD-3216D2.4, AL162426.1,
USP9YP18, GU182339.12, GU182347.12, GU182353.5, RBMY2OP, RP11-483E23.12, RP11-536P16.11, RP11-344N17.13, RP11-541G7.4, RP6-166C19.12, RP6-166C19.13, RP6-166C19.15, RP6-166C19.19, RP6-166C19.21, RP11-657G5.2, OR8I4P, RP11-317O24.3, RP11-23E10.5, TRBV22OR9-2, TSPY21P, HPRT1P3, CDY19P, USP9YP33, RP11-108F14.1, AC126407.1,
CDY15P, AC010086.5, RP11-441G8.1, AL049872.1, RP1-37N7.7, MTCYBP6, CTC-550B14.10, USP9YP12, RP4-655C5.7, IGHVIII-67-2, RP11-366N18.5, RP11-160K17.1, RP11-726G23.6, KRTAP9-10P, GU182343.5, USP9YP16, RP11-148O7.2, CTA-21C21.1, MTND3P3, USP9YP29, AC007322.3, USP9YP20, IGHV1OR16-2, TRIM60P5Y, AL645922.1,
CR753845.1, AC017019.1, USP9YP1, AC087499.8, RP11-490P13.2, RP11-31A23.1, RP5-1021I20.7, RP11-56L13.6, AC010154.2, AC009491.1, USP9YP27, PRYP2, RP11-822P1.1, USP9YP6, RP5-1014O16.9, USP9YP15, AC133104.2, OFD1P9Y, RP11-248E9.1, MTND4LP19, MTND1P12, AP000244.11, RP11-408E5.8, AC087651.2, DEFA7P,
RP11-101B14.4, RP11-492L8.1, USP9YP5, RP11-611O2.6, RP11-248E9.4, RBMY2YP, RP11-468N14.8, XKRYP4, XKRYP5, RP11-473E1.1, TOMM22P2, TRAPPC2P7, RP11-139F9.1, RP11-373F14.1, AC006335.6, AC023274.4, RP11-651H2.1, TRAPPC2P5, LL22NC03-23C6.15, AC137527.2, RP11-5C23.4, IGLJ4, DEFB108A, PYY3, KRTAP9-11P,
RP1-207H1.2, YWHAEP2, TRIM60P11Y, TSPY20P, RP11-338I24.1, TRIM60P3Y, RP11-373F14.2, RP11-1J4.1, IGKV2-36, RP11-790L1.3, PRYP4, RP13-34L8.8, AC026185.1, RP5-1193P9.4, RP11-654C22.1, RP11-366N18.2, OFD1P1Y, AC007274.2, USP9YP28, GU182343.7, RP11-109F19.1, AC009947.5, RPL18AP17, OFD1P16Y, RP11-296L20.1
